Organism: Caenorhabditis elegans
Source: WormBase anatomy annotations

Genes expressed here (125):
- ace-2 (Carboxylic ester hydrolase): WBPaper00006040
- age-1 (Phosphatidylinositol 3-kinase age-1): WBPaper00041188
- aho-3 (Alpha/beta hydrolase domain-containing protein aho-3): WBPaper00040997
- arcp-1 (ANK_REP_REGION domain-containing protein): WBPaper00058877 | enriched, WBPaper00061340
- arr-1 (Beta-arrestin arr-1): WBPaper00025173
- arrd-4 (Arrestin C-terminal-like domain-containing protein): WBPaper00060815; WBPaper00024994 | enriched, WBPaper00061340
- bra-1 (MYND-type domain-containing protein): WBPaper00004784
- C39D10.5 ('chromo' domain containing protein): WBPaper00035424 | enriched, WBPaper00061340
- calf-1 (CAlcium channel Localization Factor): WBPaper00035163
- cank-26 (Cilia- and flagella-associated protein 157): WBPaper00024994
- ceh-36 (Homeobox protein ceh-36): WBPaper00006146; WBPaper00006394; WBPaper00028430 | enriched, WBPaper00061340
- che-6 (Cyclic nucleotide-binding domain-containing protein): WBPaper00043992 | enriched, WBPaper00061340
- che-7 (Innexin): WBPaper00059067 | enriched, WBPaper00061340
- clh-1 (CBS domain-containing protein): WBPaper00060925
- cng-2 (Cyclic nucleotide-binding domain-containing protein): WBPaper00043992 | enriched, WBPaper00061340
- cng-3 (Cyclic nucleotide-binding domain-containing protein): WBPaper00060815; WBPaper00024571; WBPaper00043992; 1 more
- coel-1 (Tubulin-specific chaperone cofactor E-like protein): WBPaper00044287
- crh-1 (CREB homolog crh-1): WBPaper00050225
- dac-1 (Dachshund homolog dac-1): WBPaper00024671
- daf-11 (Receptor-type guanylate cyclase daf-11;guanylate cyclase): WBPaper00003992; WBPaper00059441 | enriched, WBPaper00061340
- daf-25 (Dauer abnormal formation protein 25): WBPaper00037836
- daf-41 (Co-chaperone protein daf-41): WBPaper00046600 | enriched, WBPaper00061340
- die-1 (C2H2-type domain-containing protein): WBPaper00024291
- dkf-2 (Serine/threonine-protein kinase dkf-2): WBPaper00035080 | enriched, WBPaper00061340
- dsc-1 (Homeobox protein dsc-1): WBPaper00026870; WBPaper00035424
- eat-4 (Major facilitator superfamily (MFS) profile domain-containing protein;putative vesicular glutamate transporter eat-4): WBPaper00038117; WBPaper00044482; WBPaper00060815
- egl-1 (Programmed cell death activator egl-1): uncertain, WBPaper00057346
- egl-19 (Voltage-dependent L-type calcium channel subunit alpha): WBPaper00049114
- egl-2 (Potassium voltage-gated channel protein eag): WBPaper00003771
- egl-30 (Guanine nucleotide-binding protein subunit alpha): WBPaper00041990
- egl-4 (cGMP-dependent protein kinase;cGMP-dependent protein kinase egl-4): WBPaper00005774; WBPaper00036052
- elt-2 (Transcription factor elt-2): WBPaper00032896
- flp-4 (FMRF-Like Peptide): WBPaper00024197
- fozi-1 (Formin-homology and zinc finger domains protein 1): WBPaper00028375
- gcy-12 (Receptor-type guanylate cyclase gcy-12): WBPaper00048635
- gcy-14 (Receptor-type guanylate cyclase gcy-14): WBPaper00027174
- gcy-20 (Receptor-type guanylate cyclase gcy-20): WBPaper00027174
- gcy-29 (Receptor-type guanylate cyclase gcy-29): WBPaper00024671; WBPaper00027174
- gpa-13 (Guanine nucleotide-binding protein alpha-13 subunit): WBPaper00003465; WBPaper00024365; WBPaper00060815 | enriched, WBPaper00061340
- gpa-18 (G Protein, Alpha subunit): WBPaper00060815
- gpa-2 (Guanine nucleotide-binding protein alpha-2 subunit): WBPaper00002707; WBPaper00024365
- gpa-3 (Guanine nucleotide-binding protein alpha-3 subunit): WBPaper00024365
- hpl-2 (Chromobox protein homolog hpl-2): WBPaper00044120
- imb-2 (Importin N-terminal domain-containing protein): WBPaper00058960
- ins-26 (INSulin related): WBPaper00035424; WBPaper00045617
- ins-35 (INSulin related): WBPaper00045617 | enriched, WBPaper00061340
- ins-39 (INSulin related): WBPaper00066807
- inx-19 (Innexin-19): WBPaper00029404; WBPaper00041675 | enriched, WBPaper00061340
- kap-1 (Kinesin-associated protein): WBPaper00027116
- kin-29 (Serine/threonine-protein kinase kin-29): WBPaper00005098
- kqt-3 (Potassium voltage-gated channel subfamily KQT member 1): WBPaper00025059
- kvs-1 (BTB domain-containing protein): WBPaper00005801
- lin-4 (ncRNA): WBPaper00041184
- mec-2 (Band 7 domain-containing protein;Mechanosensory protein 2): WBPaper00062197
- mgl-3 (G-protein coupled receptors family 3 profile domain-containing protein): WBPaper00032082; WBPaper00060815
- mir-124 (ncRNA): WBPaper00035973
- mir-34 (ncRNA): WBPaper00050488
- mir-71 (ncRNA): WBPaper00041411; WBPaper00058595
- mls-2 (Homeobox protein mls-2): WBPaper00035929
- mps-1 (MiRP K channel accessory Subunit): WBPaper00005801
- mut-7 (Exonuclease mut-7): WBPaper00044120
- mxl-3 (Protein mxl-3): WBPaper00042295
- ncr-1 (NPC intracellular cholesterol transporter 1 homolog 1): WBPaper00024550
- ncs-1 (Neuronal calcium sensor 1): WBPaper00004666; WBPaper00050713 | enriched, WBPaper00061340
- ncx-4 (Sodium/calcium exchanger membrane region domain-containing protein): WBPaper00043925 | enriched, WBPaper00061340
- nhr-36 (Nuclear hormone receptor E75): WBPaper00024671 | enriched, WBPaper00061340
- nlp-1 (Neuropeptide-like protein 1): WBPaper00004975 | enriched, WBPaper00061340
- nlp-7 (Neuropeptide-like protein 7): WBPaper00024671 | enriched, WBPaper00061340
- nphp-2 (ANK_REP_REGION domain-containing protein): WBPaper00046152
- npr-15 (Neuropeptide receptor 15): WBPaper00040457
- nrde-3 (Nuclear RNAi defective-3 protein): WBPaper00044120
- nsy-1 (Mitogen-activated protein kinase kinase kinase nsy-1;mitogen-activated protein kinase kinase kinase): WBPaper00004669; WBPaper00024676
- nsy-4 (Clc-like protein): WBPaper00028384
- nsy-7 (Transcription factor nsy-7): WBPaper00032896; WBPaper00058960
- odr-1 (guanylate cyclase): WBPaper00061101; WBPaper00002839; WBPaper00003980; 2 more | enriched, WBPaper00061340
- odr-3 (Guanine nucleotide-binding protein alpha-17 subunit): WBPaper00002917; WBPaper00002996; WBPaper00024365 | enriched, WBPaper00061340
- odr-4 (Odorant response abnormal protein 4): WBPaper00003063; WBPaper00044965 | enriched, WBPaper00061340
- odr-8 (Ufm1-specific protease): WBPaper00044965
- oig-8 (Ig-like domain-containing protein): WBPaper00051345 | enriched, WBPaper00061340
- olrn-1 (G_PROTEIN_RECEP_F1_2 domain-containing protein): WBPaper00031175 | enriched, WBPaper00061340
- osm-3 (Osmotic avoidance abnormal protein 3): WBPaper00027116
- osm-6 (Intraflagellar transport protein 52 C-terminal domain-containing protein): WBPaper00002980 | enriched, WBPaper00061340
- osm-9 (Ion transport domain-containing protein): WBPaper00002930
- pef-1 (Serine/threonine-protein phosphatase with EF-hands pef-1): WBPaper00004766 | enriched, WBPaper00061340
- pitp-1 (DDHD domain-containing protein): WBPaper00038331
- pkc-1 (Protein kinase C;Protein kinase C-like 1B): WBPaper00025220
- pkc-2 (Protein kinase C;Protein kinase C-like 2): WBPaper00051513
- plc-1 (1-phosphatidylinositol 4,5-bisphosphate phosphodiesterase epsilon-1;Phosphoinositide phospholipase C): WBPaper00043994
- rdl-1 (Rentinal Degeneration 3-Like): WBPaper00053500 | enriched, WBPaper00061340
- rgs-3 (RGS domain-containing protein;Regulator of G-protein signaling rgs-3): WBPaper00028963 | enriched, WBPaper00061340
- riok-1 (Serine/threonine-protein kinase RIO1): WBPaper00045385
- sax-7 (Fibronectin type-III domain-containing protein;Neuroglian): WBPaper00055062
- shn-1 (Protein shank): WBPaper00024671
- slo-1 (BK channel;Calcium-activated potassium channel slo-1): WBPaper00049114
- slo-2 (RCK N-terminal domain-containing protein): WBPaper00049114 | enriched, WBPaper00061340
- sox-2 (HMG box domain-containing protein;Transcription factor sox-2): WBPaper00047042; WBPaper00048517; WBPaper00058960 | enriched, WBPaper00061340
- spp-9 (Saposin B-type domain-containing protein): WBPaper00060063
- sra-13 (Serpentine receptor class alpha-13): WBPaper00005965
- srab-16 (Serpentine Receptor, class AB (Class A-like);Transposase): WBPaper00035482 | enriched, WBPaper00061340
- srbc-48 (G-protein coupled receptors family 1 profile domain-containing protein): WBPaper00059664
- srd-17 (Serpentine Receptor, class D (Delta)): WBPaper00045214
- sre-4 (Serpentine Receptor, class E (Epsilon)): WBPaper00035424; WBPaper00053510
- sri-14 (Serpentine Receptor, class I): WBPaper00045214
- srj-21 (Serpentine Receptor, class J): WBPaper00053510
- srj-22 (Serpentine Receptor, class J): WBPaper00053510
- srr-9 (Gustatory receptor): uncertain, WBPaper00053510
- srsx-3 (G-protein coupled receptors family 1 profile domain-containing protein): WBPaper00024671; WBPaper00032896
- srt-41 (Serpentine Receptor, class T): WBPaper00053388
- srtx-1 (G-protein coupled receptors family 1 profile domain-containing protein): WBPaper00024671 | enriched, WBPaper00061340
- str-2 (Serpentine receptor class r-10): WBPaper00003760; WBPaper00004878; WBPaper00028339; 2 more
- tax-2 (Cyclic nucleotide-binding domain-containing protein): WBPaper00002584; WBPaper00060815 | enriched, WBPaper00061340
- tax-4 (Cyclic nucleotide-gated channel): WBPaper00002585 | enriched, WBPaper00061340
- tax-6 (Serine/threonine-protein phosphatase 2B catalytic subunit): WBPaper00005148 | enriched, WBPaper00061340
- tba-9 (Tubulin alpha chain): WBPaper00036195
- tbb-4 (Tubulin beta-4 chain): WBPaper00036195
- tbx-2 (T-box protein 2): WBPaper00006381
- tir-1 (ADP-ribosyl cyclase/cyclic ADP-ribose hydrolase;NAD(+) hydrolase tir-1;Sterile alpha and TIR motif-containing protein 1): WBPaper00024676; WBPaper00058595
- tmc-1 (Transmembrane channel-like protein 1): uncertain, WBPaper00041946
- ttx-7 (Inositol monophosphatase ttx-7): WBPaper00028886
- tyra-3 (G-protein coupled receptors family 1 profile domain-containing protein): uncertain, WBPaper00038234
- unc-104 (Kinesin-like protein unc-104): WBPaper00039901
- unc-2 (Voltage-dependent calcium channel type A subunit alpha-1): WBPaper00006005; WBPaper00049114
- unc-43 (Calcium/calmodulin-dependent protein kinase II association-domain domain-containing protein;Calcium/calmodulin-dependent protein kinase type II): WBPaper00024676 | enriched, WBPaper00061340
- vdac-1 (putative voltage-dependent anion-selective channel): WBPaper00048416
- wrn-1 (ATP-dependent helicase wrn-1): WBPaper00061101

Genes expressed here: WBPaper00024994 | enriched, WBPaper00061340 (4):
jbts-14, K07C11.10, nphp-1, Y55D5A.1

Genes expressed here: WBPaper00035424 (5):
ins-22 ins-32 nlp-57 nssp-62 str-199

Genes expressed here: enriched, WBPaper00061340 (260):
aex-2, ags-3, aqp-12, arl-13, arl-3, arrd-6, B0034.5, B0207.2, B0416.4, B0457.6, bbs-1, bbs-2, bbs-4, bbs-5, bbs-8, bbs-9, best-22, bli-5, C01C4.2, C01H6.3, C03C10.5, C04A11.2, C06E2.1, C13G3.1, C16D2.1,
C18D11.7, C30E1.8, C31H2.3, C35D10.12, C35E7.11, C35E7.2, C37C3.11, C39B10.1, C43H6.6, C44B11.1, C44C10.5, C46C11.3, C50B8.4, C54E4.1, C54G6.2, cab-1, cal-2, ccep-290, ceh-54, ceh-57, ceph-41, che-12, che-13, che-2, clc-24,
clc-3, cnb-1, cul-6, cutl-15, daf-10, daf-19, del-2, dgk-3, dgk-5, dma-1, dmd-10, dmd-9, dpf-2, droe-4, dyf-1, dyf-18, dyf-19, dyf-3, dyf-5, dyf-6, dylt-2, E02A10.3, E02H4.5, egl-13, egl-3,
ensa-1, F01E11.3, F09F9.5, F10E9.1, F11E6.10, F13E6.2, F13H10.9, F18A11.5, F18E9.1, F20D6.8, F27C1.11, F30A10.15, F38E11.6, F44G4.7, F46B6.9, F46F2.5, F47G4.5, F48E3.9, F48E8.8, F53B1.3, F53B7.4, F53G12.4, F55A4.3, F55D10.4, F55D12.1,
F59B10.2, F59C12.3, F59G1.4, famh-161, fbxa-157, fbxb-114, fbxb-19, fbxc-53, gasr-8, gcy-9, gei-3, glb-25, glb-29, glb-7, gpc-1, gst-40, gtnt-48, guk-1, H10D18.1, his-37, hlh-10, hot-2, hsp-16.48, ida-1, ift-139,
ift-20, ift-74, ift-81, ifta-1, ifta-2, K02B12.2, K03A1.4, K04F10.2, K06A4.2, K07C11.7, K12H6.12, klp-13, lgc-20, lgc-40, lntl-1, M01D1.12, M03B6.1, M60.6, maph-9, mapk-15, mbr-1, mfb-1, mks-1, mks-2, mks-3,
mks-5, mks-6, mksr-1, mksr-2, ncs-6, ndk-1, nex-4, nhr-105, nhr-124, nhr-196, nhr-197, nhr-21, nhr-258, nhr-30, nhr-52, nlp-14, nlp-3, nlp-47, nlp-68, nphp-4, npr-18, npr-34, npr-8, nrsn-1, nrx-1,
nssp-13, nssp-19, nssp-66, nssp-67, nssp-91, odr-2, osm-12, osm-5, pcdr-1, pde-1, pde-5, pghm-1, R01E6.7, R01H2.8, R05D7.3, R07E5.17, R08A2.7, rab-28, rft-1, rig-5, rip-1, rpi-1, rund-1, sbt-1, shk-1,
snt-4, sox-4, spp-22, srg-30, srg-7, srr-4, ssr-2, str-144, str-198, sulp-1, sym-3, T01D3.3, T02G5.3, T05C12.8, T05E7.1, T05G5.5, T06G6.3, T09A5.14, T10B5.4, T10H9.1, T13C2.7, T14B1.1, T21C9.11, T21C9.13, T23B3.2,
T24C4.3, tbc-18, tctn-1, tmem-107, tmem-138, tmem-17, tmem-218, tmem-231, unc-119, unc-36, vet-1, wdr-60, xbx-1, xbx-4, Y102A11A.9, Y17D7B.10, Y37D8A.4, Y37F4.2, Y38H6C.4, Y43F8C.11, Y47G6A.32, Y48C3A.5, Y53G8AM.4, Y56A3A.30, Y57G11C.5,
Y69H2.17, ZC13.2, ZC196.4, ZC487.1, zig-8, ZK418.10, ZK682.7, ZK813.5, ZK856.14, ZK973.9

Further genes annotated to more specific terms (2):
hda-4 pam-1

Structure: AWCR
Amphid wing cells, neurons having ciliated sheet-like sensory endings closely associated with amphid sheath
Identifier: WBbt:0003826
Parent terms: is a lateral ganglion right neuron; is a AWC; is a head neuron; part of amphid right sensillum
Child terms with annotated genes: amphid process (5)
